SEMA6C (Homo sapiens): relations recorded in curated interaction databases

SEMA6C interacts with ADGRG2 (HPRD) [PMID 15174051]; ADRA1B (HPRD) [PMID 15174051]; AGA (HPRD) [PMID 15174051]; AHSG (HPRD) [PMID 15174051]; ALB (HPRD) [PMID 15174051]; AMPD3 (HPRD) [PMID 15174051]; AP1M1 (HPRD) [PMID 15174051]; AP4E1 (HPRD) [PMID 15174051]; APOA1 (HPRD) [PMID 15174051]; APOA2 (HPRD) [PMID 15174051]; APOA4 (HPRD) [PMID 15174051]; APOC1 (HPRD) [PMID 15174051]; APOC2 (HPRD) [PMID 15174051]; APOC3 (HPRD) [PMID 15174051]; APOE (HPRD) [PMID 15174051]; ATM (HPRD) [PMID 15174051]; BBC3 (HPRD) [PMID 15174051]; CABLES1 (HPRD) [PMID 15174051]; CAMTA1 (HPRD) [PMID 15174051]; CDC45 (HPRD) [PMID 15174051]; CDCP1 (HPRD) [PMID 15174051]; CEP44 (HPRD) [PMID 15174051]; CFB (HPRD) [PMID 15174051]; CFD (HPRD) [PMID 15174051]; CFH (HPRD) [PMID 15174051].
SEMA6C interacts with CHKB (HPRD) [PMID 15174051]; CLCA2 (HPRD) [PMID 15174051]; CNOT1 (HPRD) [PMID 15174051]; CRB1 (HPRD) [PMID 15174051]; CROT (HPRD) [PMID 15174051]; CST3 (HPRD) [PMID 15174051]; CTSL (HPRD) [PMID 15174051]; DCD (HPRD) [PMID 15174051]; DERL1 (HPRD) [PMID 15174051]; DGKG (HPRD) [PMID 15174051]; DICER1 (HPRD) [PMID 15174051]; DMD (HPRD) [PMID 15174051]; F2 (HPRD) [PMID 15174051]; F7 (HPRD) [PMID 15174051]; FAM209A (BioGRID) [PMID 32296183]; FGA (HPRD) [PMID 15174051]; FN1 (HPRD) [PMID 15174051]; GABBR1 (HPRD) [PMID 15174051]; GARIN5B (HPRD) [PMID 15174051]; GCN1 (HPRD) [PMID 15174051]; GFAP (HPRD) [PMID 15174051]; GJC2 (HPRD) [PMID 15174051]; GRAP2 (HPRD) [PMID 15174051]; GSN (HPRD) [PMID 15174051]; HNF4A (BIND) [PMID 14988562].
SEMA6C interacts with HP (HPRD) [PMID 15174051]; HPX (HPRD) [PMID 15174051]; HSPA5 (BioGRID) [PMID 33961781]; IGDCC4 (HPRD) [PMID 15174051]; IGHG1 (HPRD) [PMID 15174051]; IGKC (HPRD) [PMID 15174051]; ITGA2 (HPRD) [PMID 15174051]; ITGB5 (HPRD) [PMID 15174051]; ITIH1 (HPRD) [PMID 15174051]; JARID2 (HPRD) [PMID 15174051]; KCNMA1 (HPRD) [PMID 15174051]; KLK3 (HPRD) [PMID 15174051]; KRT1 (HPRD) [PMID 15174051]; KRT10 (HPRD) [PMID 15174051]; KRT13 (HPRD) [PMID 15174051]; KRT14 (HPRD) [PMID 15174051]; KRT16 (HPRD) [PMID 15174051]; KRT5 (HPRD) [PMID 15174051]; KRT6A (HPRD) [PMID 15174051]; KRT6B (HPRD) [PMID 15174051]; KRT9 (HPRD) [PMID 15174051]; LAT (HPRD) [PMID 15174051]; LDB3 (HPRD) [PMID 15174051]; MIA2 (HPRD) [PMID 15174051]; MKRN2 (BioGRID) [PMID 32460013].
SEMA6C interacts with MYL4 (HPRD) [PMID 15174051]; NCOA3 (HPRD) [PMID 15174051]; NLRC4 (HPRD) [PMID 15174051]; NPHS1 (HPRD) [PMID 15174051]; OBSL1 (HPRD) [PMID 15174051]; OR2T6 (HPRD) [PMID 15174051]; OR3A2 (HPRD) [PMID 15174051]; OR8D2 (HPRD) [PMID 15174051]; PALB2 (HPRD) [PMID 15174051]; PCDH1 (HPRD) [PMID 15174051]; PCED1B (HPRD) [PMID 15174051]; PDE4B (HPRD) [PMID 15174051]; PDZRN4 (HPRD) [PMID 15174051]; PEG3 (HPRD) [PMID 15174051]; PF4V1 (HPRD) [PMID 15174051]; PLA2G4F (HPRD) [PMID 15174051]; PLAG1 (HPRD) [PMID 15174051]; POU6F2 (HPRD) [PMID 15174051]; PPBP (HPRD) [PMID 15174051]; PRG4 (HPRD) [PMID 15174051]; PRSS3 (HPRD) [PMID 15174051]; QTRT2 (HPRD) [PMID 15174051]; RANBP2 (HPRD) [PMID 15174051]; RANBP3 (HPRD) [PMID 15174051]; RESF1 (HPRD) [PMID 15174051].
SEMA6C interacts with RLF (HPRD) [PMID 15174051]; RYR2 (HPRD) [PMID 15174051]; SACS (HPRD) [PMID 15174051]; SCAF1 (HPRD) [PMID 15174051]; SCN5A (HPRD) [PMID 15174051]; SEC61B (HPRD) [PMID 15174051]; SERPING1 (HPRD) [PMID 15174051]; SETX (HPRD) [PMID 15174051]; SGO2 (HPRD) [PMID 15174051]; SH3BP5 (HPRD) [PMID 15174051]; SLA2 (HPRD) [PMID 15174051]; SLC1A5 (HPRD) [PMID 15174051]; SLC25A13 (HPRD) [PMID 15174051]; SLC9A8 (HPRD) [PMID 15174051]; SORBS3 (HPRD) [PMID 15174051]; SPAST (HPRD) [PMID 15174051]; SPATA31A7 (HPRD) [PMID 15174051]; ST13 (HPRD) [PMID 15174051]; THRAP3 (HPRD) [PMID 15174051]; TIAM1 (HPRD) [PMID 15174051]; TLN2 (HPRD) [PMID 15174051]; TMEM115 (HPRD) [PMID 15174051]; TOP3B (BioGRID) [PMID 35748872]; TRAPPC11 (HPRD) [PMID 15174051]; TSC22D1 (HPRD) [PMID 15174051].
SEMA6C interacts with TTN (HPRD) [PMID 15174051]; TTPAL (HPRD) [PMID 15174051]; TTR (HPRD) [PMID 15174051]; ZNF232 (HPRD) [PMID 15174051]; ZNF292 (HPRD) [PMID 15174051].